Organism: Homo sapiens
Source: miEAA, GO Annotations indirect mature

microRNAs (245):
hsa-miR-106a-3p, hsa-miR-374c-3p, hsa-miR-625-3p, hsa-miR-1233-3p, hsa-miR-106b-5p, hsa-miR-4693-5p, hsa-miR-19b-3p, hsa-miR-3605-5p, hsa-miR-4272, hsa-miR-615-3p, hsa-miR-5580-5p, hsa-miR-6500-3p, hsa-miR-3135b, hsa-miR-377-5p, hsa-miR-1973, hsa-miR-373-3p, hsa-miR-4740-3p, hsa-miR-499b-5p, hsa-miR-6829-3p, hsa-miR-3916, hsa-miR-4279, hsa-miR-5197-5p, hsa-miR-654-5p, hsa-miR-520b-3p, hsa-miR-432-3p,
hsa-miR-92a-2-5p, hsa-miR-4318, hsa-miR-3652, hsa-miR-548ah-5p, hsa-miR-130a-3p, hsa-let-7f-5p, hsa-miR-3136-5p, hsa-miR-3666, hsa-miR-454-3p, hsa-miR-301a-3p, hsa-miR-302e, hsa-miR-3155a, hsa-miR-5571-5p, hsa-miR-342-5p, hsa-miR-4651, hsa-miR-6819-5p, hsa-miR-4642, hsa-miR-6778-3p, hsa-miR-20b-5p, hsa-miR-6765-5p, hsa-miR-548bb-3p, hsa-miR-4324, hsa-let-7b-5p, hsa-miR-23b-5p, hsa-miR-1304-5p,
hsa-miR-6836-3p, hsa-miR-19a-3p, hsa-miR-498-5p, hsa-miR-7161-5p, hsa-miR-6506-5p, hsa-miR-4500, hsa-miR-1225-3p, hsa-miR-6807-5p, hsa-miR-302b-3p, hsa-miR-17-5p, hsa-miR-93-5p, hsa-miR-8087, hsa-miR-423-5p, hsa-miR-7162-3p, hsa-miR-6729-3p, hsa-miR-3152-5p, hsa-miR-3200-3p, hsa-miR-4439, hsa-miR-124-3p, hsa-miR-5695, hsa-miR-4720-5p, hsa-miR-510-5p, hsa-miR-122b-5p, hsa-miR-877-5p, hsa-miR-6133,
hsa-miR-198, hsa-miR-1265, hsa-miR-18a-3p, hsa-miR-4796-3p, hsa-miR-202-3p, hsa-miR-6855-3p, hsa-miR-4430, hsa-miR-3613-3p, hsa-miR-665, hsa-miR-18a-5p, hsa-miR-186-5p, hsa-miR-26b-5p, hsa-miR-4722-3p, hsa-miR-301b-3p, hsa-miR-4323, hsa-miR-512-5p, hsa-miR-619-5p, hsa-miR-188-3p, hsa-miR-4709-3p, hsa-miR-548u, hsa-miR-2467-5p, hsa-miR-484, hsa-miR-4799-3p, hsa-miR-485-5p, hsa-miR-22-3p,
hsa-miR-222-5p, hsa-miR-6859-5p, hsa-miR-6747-3p, hsa-miR-134-5p, hsa-miR-4295, hsa-miR-3609, hsa-miR-3614-5p, hsa-miR-24-3p, hsa-miR-7160-5p, hsa-miR-5702, hsa-miR-593-5p, hsa-miR-4520-2-3p, hsa-miR-5580-3p, hsa-miR-4728-3p, hsa-let-7d-5p, hsa-miR-515-5p, hsa-miR-1255b-5p, hsa-miR-4779, hsa-miR-3929, hsa-miR-106a-5p, hsa-miR-759, hsa-miR-6742-5p, hsa-miR-3125, hsa-miR-520c-3p, hsa-miR-4513,
hsa-miR-3184-5p, hsa-miR-122-5p, hsa-miR-4499, hsa-miR-203a-5p, hsa-miR-504-3p, hsa-miR-624-5p, hsa-miR-149-5p, hsa-miR-6769a-5p, hsa-miR-6127, hsa-miR-3691-3p, hsa-miR-3188, hsa-miR-3163, hsa-miR-1911-5p, hsa-miR-130b-3p, hsa-miR-4695-5p, hsa-miR-767-5p, hsa-miR-510-3p, hsa-miR-30a-5p, hsa-miR-548d-3p, hsa-miR-3664-3p, hsa-miR-4645-5p, hsa-miR-302a-3p, hsa-miR-4495, hsa-miR-6894-5p, hsa-miR-4458,
hsa-miR-6812-5p, hsa-miR-1295b-3p, hsa-miR-6884-5p, hsa-miR-4494, hsa-miR-372-3p, hsa-miR-3975, hsa-miR-6130, hsa-miR-20a-5p, hsa-miR-5002-5p, hsa-miR-125b-2-3p, hsa-miR-1200, hsa-miR-571, hsa-let-7c-5p, hsa-miR-3126-3p, hsa-miR-608, hsa-let-7a-5p, hsa-miR-3140-3p, hsa-miR-660-3p, hsa-miR-544b, hsa-miR-4673, hsa-miR-6737-5p, hsa-miR-548ac, hsa-miR-4478, hsa-miR-143-5p, hsa-miR-6869-5p,
hsa-miR-6727-3p, hsa-miR-6086, hsa-miR-142-3p, hsa-miR-193b-3p, hsa-miR-6873-5p, hsa-miR-520e-3p, hsa-miR-526b-3p, hsa-miR-6791-3p, hsa-miR-5588-5p, hsa-miR-6866-5p, hsa-miR-548h-3p, hsa-miR-6512-3p, hsa-miR-1303, hsa-miR-183-5p, hsa-miR-519e-5p, hsa-miR-519d-3p, hsa-miR-520a-3p, hsa-miR-888-3p, hsa-miR-4999-3p, hsa-miR-3151-3p, hsa-miR-1255a, hsa-miR-6747-5p, hsa-miR-6856-3p, hsa-miR-6720-5p, hsa-miR-4433a-3p,
hsa-miR-6129, hsa-miR-203a-3p, hsa-miR-541-3p, hsa-miR-548z, hsa-let-7e-5p, hsa-miR-192-5p, hsa-miR-6719-3p, hsa-miR-3155b, hsa-miR-23a-5p, hsa-let-7g-5p, hsa-miR-7-5p, hsa-let-7i-5p, hsa-miR-98-5p, hsa-miR-1976, hsa-miR-520d-3p, hsa-miR-339-5p, hsa-miR-3605-3p, hsa-miR-6769b-5p, hsa-miR-378a-5p, hsa-miR-519d-5p, hsa-miR-3190-5p, hsa-miR-3922-3p, hsa-miR-6744-5p, hsa-miR-4692, hsa-miR-3622b-5p,
hsa-miR-3176, hsa-miR-16-1-3p, hsa-miR-196a-5p, hsa-miR-542-3p, hsa-miR-4520-3p, hsa-miR-302d-3p, hsa-miR-4664-5p, hsa-miR-4768-3p, hsa-miR-7855-5p, hsa-miR-1-3p, hsa-miR-6849-3p, hsa-miR-4266, hsa-miR-3118, hsa-miR-296-3p, hsa-miR-6857-3p, hsa-miR-302c-3p, hsa-miR-215-5p, hsa-miR-4510, hsa-miR-4514, hsa-miR-892a

microRNA set: positive regulation of DNA-directed DNA polymerase activity (GO:1900264)
